# monoatomic anion homeostasis

Organism: Mus musculus
Source: Gene Ontology annotations
Aspect: biological process
Evidence codes: IEA electronic annotation; ISO sequence orthology

Any process involved in the maintenance of an internal steady state of monoatomic anions within an organism or cell. Monatomic anions (also called simple anions) are anions consisting of exactly one atom.

Genes annotated directly (2):
- Cps1 (carbamoyl-phosphate synthetase 1): involved in, ISO; IEA
- Otc (ornithine transcarbamylase): involved in, ISO; IEA

Further genes annotated to more specific terms (20):
Stk39, Wnk4, Fasl, Ckb, Ptk2, Umod, Cacna1a, Tbxas1, Slc12a5, Stc1, Bsnd, Atp6v1b1, Ca12, Slc12a6, Abcc2, Slc12a2, Slc12a4, Kcne3, Kcnq1, Spp1

Identifier: GO:0055081
Parent terms: is a monoatomic ion homeostasis
Child terms with annotated genes: intracellular monoatomic anion homeostasis (16); chloride ion homeostasis (19)
